Organism: Homo sapiens
Source: Enrichr library Reactome 2022
Set type: genes taking part in a curated pathway
Resource: https://reactome.org/download-data

Genes (110):
- PSMD13 (proteasome 26S subunit, non-ATPase 13)
- H2AZ2 (H2A.Z variant histone 2)
- H2AC6 (H2A clustered histone 6)
- KPNA6 (karyopherin subunit alpha 6)
- PSMB10 (proteasome 20S subunit beta 10)
- H2AC14 (H2A clustered histone 14)
- CDC16 (cell division cycle 16)
- UBE2S (ubiquitin conjugating enzyme E2 S)
- H2AB1 (H2A.B variant histone 1)
- SEM1 (SEM1 26S proteasome subunit)
- H2BC12 (H2B clustered histone 12)
- MCM5 (minichromosome maintenance complex component 5)
- MCM3 (minichromosome maintenance complex component 3)
- H2BC1 (H2B clustered histone 1)
- PSMB2 (proteasome 20S subunit beta 2)
- MCM7 (minichromosome maintenance complex component 7)
- MCM8 (minichromosome maintenance 8 homologous recombination repair factor)
- PSMC1 (proteasome 26S subunit, ATPase 1)
- PSMD9 (proteasome 26S subunit, non-ATPase 9)
- H2AC7 (H2A clustered histone 7)
- PSMC5 (proteasome 26S subunit, ATPase 5)
- PSMB5 (proteasome 20S subunit beta 5)
- PSMA5 (proteasome 20S subunit alpha 5)
- H2BC5 (H2B clustered histone 5)
- PSMB3 (proteasome 20S subunit beta 3)
- H3C7 (H3 clustered histone 7)
- H2AC19 (H2A clustered histone 19)
- PSMD12 (proteasome 26S subunit, non-ATPase 12)
- PSMD4 (proteasome 26S subunit ubiquitin receptor, non-ATPase 4)
- CDC23 (cell division cycle 23)
- H2BC11 (H2B clustered histone 11)
- H2AX (H2A.X variant histone)
- H2AZ1 (H2A.Z variant histone 1)
- PSMC2 (proteasome 26S subunit, ATPase 2)
- H2BC17 (H2B clustered histone 17)
- PSMA2 (proteasome 20S subunit alpha 2)
- GMNN (geminin DNA replication inhibitor)
- PSMA4 (proteasome 20S subunit alpha 4)
- PSMB6 (proteasome 20S subunit beta 6)
- H2AC20 (H2A clustered histone 20)
- H4C15 (H4 clustered histone 15)
- PSMD3 (proteasome 26S subunit, non-ATPase 3)
- H3C13 (H3 clustered histone 13)
- SLC25A15 (solute carrier family 25 member 15)
- PSMA6 (proteasome 20S subunit alpha 6)
- PSMB8 (proteasome 20S subunit beta 8)
- CDC6 (cell division cycle 6)
- UBE2E1 (ubiquitin conjugating enzyme E2 E1)
- ANAPC2 (anaphase promoting complex subunit 2)
- H2BC21 (H2B clustered histone 21)
- KPNA1 (karyopherin subunit alpha 1)
- UBA52 (ubiquitin A-52 residue ribosomal protein fusion product 1)
- PSMA7 (proteasome 20S subunit alpha 7)
- PSMD8 (proteasome 26S subunit, non-ATPase 8)
- PSMC4 (proteasome 26S subunit, ATPase 4)
- ANAPC10 (anaphase promoting complex subunit 10)
- ANAPC15 (anaphase promoting complex subunit 15)
- H2BC4 (H2B clustered histone 4)
- PSMD2 (proteasome 26S subunit ubiquitin receptor, non-ATPase 2)
- PSMB9 (proteasome 20S subunit beta 9)
- H2BC26 (H2B clustered histone 26)
- ANAPC11 (anaphase promoting complex subunit 11)
- PSMC3 (proteasome 26S subunit, ATPase 3)
- PSMD6 (proteasome 26S subunit, non-ATPase 6)
- PSMD11 (proteasome 26S subunit, non-ATPase 11)
- ANAPC16 (anaphase promoting complex subunit 16)
- PSMD7 (proteasome 26S subunit, non-ATPase 7)
- SLC25A2 (solute carrier family 25 member 2)
- H2BC15 (H2B clustered histone 15)
- PSMB4 (proteasome 20S subunit beta 4)
- UBE2D1 (ubiquitin conjugating enzyme E2 D1)
- H2AJ (H2A.J histone)
- ANAPC1 (anaphase promoting complex subunit 1)
- PSMC6 (proteasome 26S subunit, ATPase 6)
- PSME3 (proteasome activator subunit 3)
- ORC4 (origin recognition complex subunit 4)
- UBE2C (ubiquitin conjugating enzyme E2 C)
- PSMB1 (proteasome 20S subunit beta 1)
- MCM4 (minichromosome maintenance complex component 4)
- PSMD14 (proteasome 26S subunit, non-ATPase 14)
- PSMB7 (proteasome 20S subunit beta 7)
- H2BC3 (H2B clustered histone 3)
- UBB (ubiquitin B)
- H3-3B (H3.3 histone B)
- PSMD10 (proteasome 26S subunit, non-ATPase 10)
- ANAPC4 (anaphase promoting complex subunit 4)
- ANAPC5 (anaphase promoting complex subunit 5)
- H2BC9 (H2B clustered histone 9)
- H2AC4 (H2A clustered histone 4)
- CDC27 (cell division cycle 27)
- CDC26 (cell division cycle 26)
- RPS27A (ribosomal protein S27a)
- PSME1 (proteasome activator subunit 1)
- PSMA3 (proteasome 20S subunit alpha 3)
- MCM6 (minichromosome maintenance complex component 6)
- H2BC13 (H2B clustered histone 13)
- KPNB1 (karyopherin subunit beta 1)
- ORC5 (origin recognition complex subunit 5)
- PSME2 (proteasome activator subunit 2)
- PSMD5 (proteasome 26S subunit, non-ATPase 5)
- ORC6 (origin recognition complex subunit 6)
- CDT1 (chromatin licensing and DNA replication factor 1)
- PSMA1 (proteasome 20S subunit alpha 1)
- H2BC14 (H2B clustered histone 14)
- H2BC12L (H2B clustered histone 12 like)
- PSMF1 (proteasome inhibitor subunit 1)
- ORC3 (origin recognition complex subunit 3)
- UBC (ubiquitin C)
- FZR1 (fizzy and cell division cycle 20 related 1)
- ANAPC7 (anaphase promoting complex subunit 7)

Gene list: Assembly Of Pre-Replicative Complex R-HSA-68867
